# optic nerve (part 2 of 2)

Organism: Mus musculus
Source: Alliance of Genome Resources curated wild-type expression
Aspect: anatomical structure

Genes expressed here, continued:
- Kpna4: (TS22, RNA in situ) PMID:14681479
- Rrm1: (TS22, RNA in situ) PMID:14681479
- Thtpa: (TS22, RNA in situ) PMID:14681479
- Pdgfb: (TS22, immunohistochemistry) PMID:7649812
- Chst3: (TS28, knock-in reporter)
- Pde5a: (TS22, RNA in situ) PMID:14681479
- Ndufs1: (TS22, RNA in situ) PMID:14681479
- Grm3: (TS22, RNA in situ) PMID:17953485; (TS22, RNA in situ) PMID:14681479
- Prkaca: (TS22, RNA in situ) PMID:14681479
- Kcna1: (TS28, immunohistochemistry) PMID:16723544
- Acat2: (TS22, RNA in situ) PMID:14681479
- Rbp1: (TS21, RNA in situ) PMID:15765518
- Marcksl1: (TS22, RNA in situ) PMID:14681479
- Lmbr1l: (TS28, knock-in reporter)
- Nuf2: (TS22, RNA in situ) PMID:14681479
- Ckb: (TS22, RNA in situ) PMID:14681479
- Uchl1: (TS22, RNA in situ) PMID:14681479; (TS28, knock-in reporter)
- Syt11: (TS22, RNA in situ) PMID:14681479
- Nrcam: (TS27, immunohistochemistry) PMID:11329126; (TS22, immunohistochemistry) PMID:11329126; 1 more
- Acot2: (TS22, RNA in situ) PMID:14681479
- Itgb1: (TS23, immunohistochemistry) PMID:12837626
- Idh3a: (TS22, RNA in situ) PMID:14681479
- Slc13a1: (TS22, RNA in situ) PMID:14681479
- Rcan1: (TS22, RNA in situ) PMID:14681479
- Bmp6: (TS23, immunohistochemistry) PMID:8421061
- Tab2: (TS22, RNA in situ) PMID:14681479
- Kif4: (TS22, RNA in situ) PMID:14681479
- Efnb2: (TS21, immunohistochemistry) PMID:15240555; (TS24, immunohistochemistry) PMID:15240555
- Efna5: (TS22, RNA in situ) PMID:14681479
- Bach1: (TS22, RNA in situ) PMID:14681479
- Atp5f1a: (TS22, RNA in situ) PMID:14681479
- Sorcs1: (TS22, RNA in situ) PMID:11201086; (TS27, RNA in situ) PMID:11201086; 2 more
- Slc22a17 (solute carrier family 22 (organic cation transporter), member 17): (TS22, RNA in situ) PMID:14681479
- Hmgcs1: (TS22, RNA in situ) PMID:14681479
- Rars1: (TS22, RNA in situ) PMID:14681479
- Cyp26b1: (TS22, RNA in situ) PMID:14681479
- Ogdh: (TS22, RNA in situ) PMID:14681479
- Lix1: (TS22, RNA in situ) PMID:14681479
- Tcf7l1 (transcription factor 7 like 1 (T cell specific, HMG box)): (TS22, RNA in situ) PMID:14681479
- Pou3f1: (TS22, RNA in situ) PMID:14681479
- Gpi1 (glucose-6-phosphate isomerase 1): (TS22, RNA in situ) PMID:14681479
- Mif (macrophage migration inhibitory factor (glycosylation-inhibiting factor)): (TS22, RNA in situ) PMID:14681479
- Vangl2: (TS24, immunohistochemistry) PMID:16962386
- Tenm3: (TS28, immunohistochemistry) PMID:17803360; (TS22, RNA in situ) PMID:14681479
- Pex14: (TS22, RNA in situ) PMID:14681479
- Crat: (TS22, RNA in situ) PMID:14681479
- Kmt2d: (TS21, RNA in situ) PMID:31228576
- Sdha: (TS22, RNA in situ) PMID:14681479
- Lamc1: (TS21, immunohistochemistry) PMID:22222602; (TS22, RNA in situ) PMID:14681479; 3 more
- Fzd7: (TS22, RNA in situ) PMID:14681479
- Ncam1: (TS21, immunohistochemistry) PMID:8071656
- Map3k2: (TS22, RNA in situ) PMID:14681479
- Sptlc2: (TS22, RNA in situ) PMID:14681479
- Anp32a: (TS22, RNA in situ) PMID:14681479
- Dlst: (TS22, RNA in situ) PMID:14681479
- Tcf12: (TS22, RNA in situ) PMID:14681479
- Gli3: (TS24, immunohistochemistry) PMID:19505455
- Mirlet7d: (TS21, RNA in situ) PMID:31653921; (TS24, RNA in situ) PMID:31653921
- Mcm5: (TS22, RNA in situ) PMID:14681479
- Cdh2: (TS22, RNA in situ) PMID:14681479
- Chd2: (TS22, RNA in situ) PMID:14681479
- Nudt21: (TS22, RNA in situ) PMID:14681479
- Lig1: (TS22, RNA in situ) PMID:14681479
- Cnot1: (TS22, RNA in situ) PMID:14681479
- Atp1a1: (TS22, RNA in situ) PMID:14681479
- Ctnnb1: (TS22, RNA in situ) PMID:14681479
- Cdk1 (cyclin dependent kinase 1): (TS22, RNA in situ) PMID:14681479
- Ide: (TS22, RNA in situ) PMID:14681479
- Acadm: (TS22, RNA in situ) PMID:14681479
- Nr1d2: (TS22, RNA in situ) PMID:14681479
- Pnrc1: (TS22, RNA in situ) PMID:14681479
- Nes: (TS22, immunohistochemistry) PMID:10842089; (TS28, immunohistochemistry) PMID:10842089; 1 more
- Ptgds: (TS22, RNA in situ) PMID:14681479
- Gfap: (TS26, immunohistochemistry) PMID:17320079; (TS26, immunohistochemistry) PMID:23285135; 11 more
- B130021B11Rik (RIKEN cDNA B130021B11 gene): (TS20, RNA in situ) PMID:17444492
- Sema4f: (TS24, immunohistochemistry) PMID:21945643
- Ccnl2: (TS22, RNA in situ) PMID:14681479
- Papola: (TS22, RNA in situ) PMID:14681479
- Elovl5: (TS22, RNA in situ) PMID:14681479
- Gabpa: (TS22, RNA in situ) PMID:14681479
- Urod: (TS22, RNA in situ) PMID:14681479
- Pgrmc1: (TS22, RNA in situ) PMID:14681479
- Map2k2 (mitogen-activated protein kinase kinase 2): (TS22, RNA in situ) PMID:14681479
- Nudc: (TS22, RNA in situ) PMID:14681479
- Ephb2: (TS22, RNA in situ) PMID:14681479; (TS21, immunohistochemistry) PMID:15240555; 1 more
- Clca3a1: (TS25, RNA in situ) PMID:19210762
- Por: (TS22, RNA in situ) PMID:14681479
- Prss56: (TS28, RNA in situ) PMID:21397065
- Tcf7l2: (TS22, RNA in situ) PMID:14681479; (TS22, RNA in situ) PMID:17953485
- Tenm1: (TS22, RNA in situ) PMID:14681479
- Rgmb: (TS28, RNA in situ) PMID:17942375; (TS22, immunohistochemistry) PMID:14985445
- Trp53bp2: (TS22, RNA in situ) PMID:14681479
- Nrp1: (TS21, immunohistochemistry) PMID:8748368; (TS28, immunohistochemistry) PMID:22505034; 2 more
- Gdi2: (TS22, RNA in situ) PMID:14681479
- Mtmr2: (TS28, knock-in reporter)
- Birc5: (TS22, RNA in situ) PMID:14681479
- Cnih1: (TS22, RNA in situ) PMID:14681479
- Abcg4: (TS22, RNA in situ) PMID:14681479
- Kdm5b: (TS22, RNA in situ) PMID:14516692
- Eno1: (TS22, RNA in situ) PMID:14681479
- Ptn: (TS21, RNA in situ) PMID:30825522; (TS22, RNA in situ) PMID:12702772
- Negr1: (TS22, RNA in situ) PMID:14681479
- Copg1: (TS22, RNA in situ) PMID:14681479
- Fscn1: (TS22, RNA in situ) PMID:15465486
- Gpd2: (TS22, RNA in situ) PMID:14681479
- Pip5k1a: (TS22, RNA in situ) PMID:14681479
- Hgd: (TS22, RNA in situ) PMID:14681479
- Mcm7: (TS22, RNA in situ) PMID:14681479
- Rai14 (retinoic acid induced 14): (TS28, immunohistochemistry) PMID:11042181
- Itgb8: (TS23, RNA in situ) PMID:21267068
- Zfand5: (TS22, RNA in situ) PMID:14681479
- Prim1: (TS22, RNA in situ) PMID:14681479
- Adamts4: (TS28, knock-in reporter)
- Parva: (TS22, RNA in situ) PMID:14681479
- Scn8a: (TS28, immunohistochemistry) PMID:16723544
- Mtmr1: (TS22, RNA in situ) PMID:14681479
- Arf3: (TS22, RNA in situ) PMID:14681479
- Chd7: (TS22, knock-in reporter) PMID:17334657
- Hsd17b12 (hydroxysteroid (17-beta) dehydrogenase 12): (TS22, RNA in situ) PMID:14681479
- Abcf2: (TS22, RNA in situ) PMID:14681479
- Hmgn1: (TS22, RNA in situ) PMID:14681479
- Ptprz1: (TS27, immunohistochemistry) PMID:17722031
- Pde1a: (TS22, RNA in situ) PMID:14681479
- Tenm2: (TS22, RNA in situ) PMID:14681479; (TS22, RNA in situ) PMID:17953485
- Clcn2: (TS23, RNA in situ) PMID:21267068
- Gsx1: (TS22, RNA in situ) PMID:14681479
- Vax2: (TS20, RNA in situ) PMID:10485894
- Foxj2: (TS22, RNA in situ) PMID:14681479
- Pbk: (TS22, RNA in situ) PMID:14681479
- Syp: (TS20, immunohistochemistry) PMID:19544586
- Lhx9: (TS22, RNA in situ) PMID:14681479; (TS22, RNA in situ) PMID:17953485
- Tmem176b: (TS22, RNA in situ) PMID:14681479
- Cox6b1: (TS22, RNA in situ) PMID:14681479
- Pmel: (TS22, RNA in situ) PMID:14681479
- Rad54b (RAD54 homolog B (S. cerevisiae)): (TS22, RNA in situ) PMID:14681479
- Apba2: (TS22, RNA in situ) PMID:14681479
- Fgfr2: (TS22, RNA in situ) PMID:7655084; (TS22, RNA in situ) PMID:14681479; 1 more
- B3galt5: (TS28, knock-in reporter)
- Iars1: (TS22, RNA in situ) PMID:14681479
- Ndufa10: (TS22, RNA in situ) PMID:14681479
- Scaf4: (TS22, RNA in situ) PMID:14681479
- Kif15: (TS22, RNA in situ) PMID:14681479
- Hap1: (TS22, RNA in situ) PMID:14681479
- Lef1: (TS22, RNA in situ) PMID:14681479
- Ap2m1: (TS22, RNA in situ) PMID:14681479
- Wscd1: (TS23, RNA in situ) PMID:21267068
- Arid1b: (TS22, RNA in situ) PMID:14681479
- Gli2: (TS24, immunohistochemistry) PMID:19505455
- Ndufa12: (TS22, RNA in situ) PMID:14681479
- Zfp788: (TS22, RNA in situ) PMID:14681479
- Got1: (TS22, RNA in situ) PMID:14681479
- Fh1: (TS22, RNA in situ) PMID:14681479
- Son (Son DNA binding protein): (TS22, RNA in situ) PMID:14681479
- Icmt: (TS22, RNA in situ) PMID:14681479
- Acot1: (TS22, RNA in situ) PMID:14681479
- Stra6: (TS25, immunohistochemistry) PMID:9203140; (TS28, immunohistochemistry) PMID:9203140; 1 more
- Tcf7: (TS22, RNA in situ) PMID:14681479
- Pdgfa: (TS20, immunohistochemistry) PMID:7649812
- Gart: (TS22, RNA in situ) PMID:14681479
- Tle3 (transducin-like enhancer of split 3): (TS22, RNA in situ) PMID:14681479
- Dld: (TS22, RNA in situ) PMID:14681479
- Esrra: (TS28, knock-in reporter)
- Opa1: (TS27, immunohistochemistry) PMID:15161824; (TS28, immunohistochemistry) PMID:15161824
- Satb1: (TS22, RNA in situ) PMID:14681479
- Cops2: (TS22, RNA in situ) PMID:14681479
- Ube2k: (TS22, RNA in situ) PMID:14681479
- Itpa: (TS22, RNA in situ) PMID:14681479
- Amelx: (TS20, immunohistochemistry) PMID:19097165
- Lars1: (TS22, RNA in situ) PMID:14681479
- Acad9: (TS22, RNA in situ) PMID:14681479
- Tkt: (TS22, RNA in situ) PMID:14681479
- Trp53inp1: (TS22, RNA in situ) PMID:14681479
- Wif1: (TS22, RNA in situ) PMID:14681479
- Pkia: (TS22, RNA in situ) PMID:14681479
- Ccnd2: (TS22, RNA in situ) PMID:14681479
- Tnrc6a: (TS22, RNA in situ) PMID:14681479
- Csrp1: (TS22, RNA in situ) PMID:14681479
- Nr2f1: (TS22, RNA in situ) PMID:7947324
- Gmpr: (TS22, RNA in situ) PMID:14681479
- Robo1: (TS23, RNA in situ) PMID:10433822; (TS24, immunohistochemistry) PMID:19782674
- Hk2: (TS22, RNA in situ) PMID:14681479
- Etl4: (TS23, RNA in situ) PMID:26678520
- Mycn: (TS21, knock-in reporter) PMID:24397388
- Acox1: (TS22, RNA in situ) PMID:14681479
- Col4a1: (TS22, RNA in situ) PMID:14681479
- Daam1: (TS20, knock-in reporter) PMID:25540130
- Lss: (TS22, RNA in situ) PMID:14681479
- Nr3c1: (TS28, RT-PCR) PMID:30698747
- Adar: (TS22, RNA in situ) PMID:14681479
- Nr2e1: (TS22, RNA in situ) PMID:17953485; (TS22, RNA in situ) PMID:14681479
- Phc1: (TS22, RNA in situ) PMID:14681479
- Zfp423: (TS22, RNA in situ) PMID:14681479; (TS22, RNA in situ) PMID:17953485
- Ddo: (TS22, RNA in situ) PMID:14681479
- Dusp16: (TS22, RNA in situ) PMID:14681479
- Degs1: (TS22, RNA in situ) PMID:14681479
- Elf1: (TS22, RNA in situ) PMID:14681479
- Pold1: (TS22, RNA in situ) PMID:14681479
- Lmo1: (TS22, RNA in situ) PMID:14681479
- Nsd2: (TS21, RNA in situ) PMID:9618163
- Otx1: (TS21, RNA in situ) PMID:11493524; (TS22, RNA in situ) PMID:14681479; 3 more
- Ntan1: (TS22, RNA in situ) PMID:14681479
- Nkx2-4: (TS22, RNA in situ) PMID:14681479
- Ctsb: (TS27, RNA in situ) PMID:21648018; (TS28, RNA in situ) PMID:21648018; 4 more
- Cspg4: (TS28, immunohistochemistry) PMID:11329183
- Dll1: (TS22, RNA in situ) PMID:14681479
- Robo2: (TS24, immunohistochemistry) PMID:19782674
- Gys1: (TS22, RNA in situ) PMID:14681479
- Tmem50b: (TS22, RNA in situ) PMID:14681479
- Dab1 (disabled 1): (TS22, RNA in situ) PMID:14681479
- Hr: (TS24, RNA in situ) PMID:10536052
- Arhgap11a: (TS22, RNA in situ) PMID:14681479
- Gzf1: (TS20, immunohistochemistry) PMID:28475863
- Hes6: (TS22, RNA in situ) PMID:14681479
- Syncrip: (TS22, RNA in situ) PMID:14681479
- Pfkl: (TS22, RNA in situ) PMID:14681479
- Epha4: (TS22, RNA in situ) PMID:14681479
- Nr2f2: (TS22, RNA in situ) PMID:14681479
- Cdca7: (TS22, RNA in situ) PMID:14681479
- Slc25a39: (TS23, RNA in situ) PMID:21267068
- Pdgfrb: (TS21, immunohistochemistry) PMID:8011581; (TS22, immunohistochemistry) PMID:7649812; 1 more
- Ogt: (TS22, RNA in situ) PMID:14681479
- Akap8: (TS22, RNA in situ) PMID:14681479
- Med14: (TS22, RNA in situ) PMID:14681479
- Alg2: (TS22, RNA in situ) PMID:14681479
- Cntnap1 (contactin associated protein-like 1): (TS28, immunohistochemistry) PMID:16723544
- Fgf10: (TS23, RNA in situ) PMID:38921483
- Ehmt2: (TS22, RNA in situ) PMID:14681479
- Mki67: (TS22, RNA in situ) PMID:14681479
- Mapkapk2: (TS28, knock-in reporter)
- Kif11: (TS22, RNA in situ) PMID:14681479
- Ghitm: (TS22, RNA in situ) PMID:14681479
- Brwd1: (TS22, RNA in situ) PMID:14681479
- Ptbp2: (TS22, RNA in situ) PMID:14681479
- Fut4 (fucosyltransferase 4): (TS21, immunohistochemistry) PMID:15240555
- Atp1b3: (TS22, RNA in situ) PMID:14681479
- Slc25a21: (TS28, RT-PCR) PMID:19825180
- Psat1: (TS22, RNA in situ) PMID:14681479
- Tbk1: (TS22, RNA in situ) PMID:14681479
- Ttc3: (TS22, RNA in situ) PMID:14681479

Further genes annotated to more specific terms (99):
- Adamts15 (ADAM metallopeptidase with thrombospondin type 1 motif 15)
- Adamts16 (ADAM metallopeptidase with thrombospondin type 1 motif 16)
- Adgrv1 (adhesion G protein-coupled receptor V1)
- Atp1a3 (ATPase, Na+/K+ transporting, alpha 3 polypeptide)
- Bmp4 (bone morphogenetic protein 4)
- Bmp7 (bone morphogenetic protein 7)
- Bmpr1b (bone morphogenetic protein receptor, type 1B)
- Capn10 (calpain 10)
- Casq2 (calsequestrin 2)
- Cdh6 (cadherin 6)
- Crabp1 (cellular retinoic acid binding protein I)
- Crabp2 (cellular retinoic acid binding protein II)
- Crym (crystallin, mu)
- Dag1 (dystroglycan 1)
- Dcc (DCC netrin 1 receptor)
- Dclk1 (doublecortin-like kinase 1)
- Dcx (doublecortin)
- Dlk1 (delta like non-canonical Notch ligand 1)
- Dlx2 (distal-less homeobox 2)
- Dmrta2 (doublesex and mab-3 related transcription factor like family A2)
- Dtna (dystrobrevin alpha)
- Eaf2 (ELL associated factor 2)
- Edn1 (endothelin 1)
- Epha7 (Eph receptor A7)
- Ephb4 (Eph receptor B4)
- Eya1 (EYA transcriptional coactivator and phosphatase 1)
- Fat1 (FAT atypical cadherin 1)
- Fat3 (FAT atypical cadherin 3)
- Fat4 (FAT atypical cadherin 4)
- Fgf9 (fibroblast growth factor 9)
- Fgfr1 (fibroblast growth factor receptor 1)
- Foxf1 (forkhead box F1)
- Foxg1 (forkhead box G1)
- Fras1 (Fraser extracellular matrix complex subunit 1)
- Fstl1 (follistatin-like 1)
- Fus (fused in sarcoma)
- Fzd1 (frizzled class receptor 1)
- Fzd5 (frizzled class receptor 5)
- Gjd2 (gap junction protein, delta 2)
- Gli1 (GLI-Kruppel family member GLI1)
- Glis3 (GLIS family zinc finger 3)
- Gpc4 (glypican 4)
- Gtf2ird1 (general transcription factor II I repeat domain-containing 1)
- Hcn4 (hyperpolarization-activated, cyclic nucleotide-gated K+ 4)
- Hs6st2 (heparan sulfate 6-O-sulfotransferase 2)
- Id4 (inhibitor of DNA binding 4)
- Itga6 (integrin alpha 6)
- Kat5 (K(lysine) acetyltransferase 5)
- Kat8 (K(lysine) acetyltransferase 8)
- Kctd11 (potassium channel tetramerisation domain containing 11)
- Krt18 (keratin 18)
- Lama1 (laminin, alpha 1)
- Lama5 (laminin, alpha 5)
- Lingo1 (leucine rich repeat and Ig domain containing 1)
- Lpar4 (lysophosphatidic acid receptor 4)
- Lrrk1 (leucine-rich repeat kinase 1)
- Mab21l1 (mab-21-like 1)
- Mbp (myelin basic protein)
- Meis2 (Meis homeobox 2)
- Mir325 (microRNA 325)
- Mmp9 (matrix metallopeptidase 9)
- Ncan (neurocan)
- Ngfr (nerve growth factor receptor (TNFR superfamily, member 16))
- Notch1 (notch 1)
- Or52e19b (olfactory receptor family 52 subfamily E member 19B)
- Otp (orthopedia homeobox)
- Otx2 (orthodenticle homeobox 2)
- Plxnb2 (plexin B2)
- Prdm16 (PR domain containing 16)
- Prkacb (protein kinase, cAMP dependent, catalytic, beta)
- Prkar1a (protein kinase, cAMP dependent regulatory, type I, alpha)
- Prkar1b (protein kinase, cAMP dependent regulatory, type I beta)
- Prkar2a (protein kinase, cAMP dependent regulatory, type II alpha)
- Prkar2b (protein kinase, cAMP dependent regulatory, type II beta)
- Ptch1 (patched 1)
- Ptprm (protein tyrosine phosphatase receptor type M)
- Rax (retina and anterior neural fold homeobox)
- Rdh5 (retinol dehydrogenase 5)
- Rflna (refilin A)
- Rfx4 (regulatory factor X, 4 (influences HLA class II expression))
- Ric8a (RIC8 guanine nucleotide exchange factor A)
- Sgpl1 (sphingosine phosphate lyase 1)
- Six3 (sine oculis-related homeobox 3)
- Six6 (sine oculis-related homeobox 6)
- Smoc1 (SPARC related modular calcium binding 1)
- Sox6 (SRY (sex determining region Y)-box 6)
- Spred2 (sprouty-related EVH1 domain containing 2)
- Tacc3 (transforming, acidic coiled-coil containing protein 3)
- Tgfbi (transforming growth factor, beta induced)
- Tgif2 (TGFB-induced factor homeobox 2)
- Timeless (timeless circadian clock 1)
- Tmsb4x (thymosin, beta 4, X chromosome)
- Traf6 (TNF receptor-associated factor 6)
- Trf (transferrin)
- Wnt2b (wingless-type MMTV integration siteWNT)
- Yap1 (yes-associated protein 1)
- Zbtb16 (zinc finger and BTB domain containing 16)
- Zic2 (zinc finger protein of the cerebellum 2)
- Zic5 (zinc finger protein of the cerebellum 5)

Identifier: EMAPA:17575
Parent terms: is a cranial nerve; part of visual system
Child terms with annotated genes: optic stalk (143); optic tract (23)
